# peptidyl-amino acid modification

Organism: Homo sapiens
Source: Harmonizome dataset GO Biological Process Annotations 2025
Set type: biological process
Association: gene-biological process associations from curated gene annotations
Measurement: association by literature curation

The alteration of an amino acid residue in a peptide. (Gene Ontology, GO_0018193)

Genes (8):
- APOA1 (apolipoprotein A1)
- APOA2 (apolipoprotein A2)
- ATP7A (ATPase copper transporting alpha)
- METAP1 (methionyl aminopeptidase 1)
- METAP1D (methionyl aminopeptidase type 1D, mitochondrial)
- METAP2 (methionyl aminopeptidase 2)
- PDF (peptide deformylase, mitochondrial)
- TTLL4 (tubulin tyrosine ligase like 4)

Link: http://amigo.geneontology.org/amigo/term/GO:0018193
